CBC621 (ZNF687)
Homo sapiens, Harmonizome dataset NURSA Protein Complexes

Set type: protein complex
Association: protein-protein complex associations by identification of protein in complex recovered using IP-MS
Measurement: protein complex by immuno-precipitation followed by mass spectrometry

Genes (285):
CKAP5, ANXA2, CNOT7, WRNIP1, CALM3, RFC2, PHF8, DDX5, PCBP1, MYO6, CCT6A, VIM, LIMA1, IRAK1, GNGT1, RPS27A, HNRNPM, TAF10, GATAD2B, USO1, AFG2A, HNRNPA1, RPRD2, S100A9, CNOT11,
CCAR2, LRRFIP1, RACGAP1, CSNK2B, PTBP1, CCT2, EIF3K, TRIM21, KIFC1, DBN1, IQGAP1, LRRFIP2, DIAPH3, RAVER1, GIGYF2, GTF3C5, MYH14, CTNND1, PPP1R12C, MLH1, CLASP1, MSH6, CSNK2A1, HCFC1, SEPTIN9,
TPX2, GATAD2A, TOP2A, THEMIS, HSPA8, MKI67, NUP98, PICALM, CNOT2, U2AF2, KHDRBS1, XPO1, TAF9, SPTAN1, ARPC1B, ARPC5, CPSF6, SPACA7, IGFBP3, CAPZA1, KLF5, PPP1R10, CLTC, CHMP2A, MED24,
PLEC, ATG101, TUBB, INF2, ELOC, MAP2K7, MYH9, HSPA1L, ACTR2, RPL19, RIF1, TPR, HSPA5, RAD50, HSPA6, NR2F2, BRD2, DDB1, HDAC1, AMDHD2, ZNF687, DDX24, TUBB2A, SEC16A, RXRB,
ANLN, DDX17, TUBA1B, ALYREF, DDX21, U2AF1, CNOT12, GNPDA2, TAF4B, PUF60, GTF3C2, NUP107, MAGED2, CDC5L, RBM25, DERA, CAPZB, CCT7, SCAF4, NCOR1, GNPDA1, CTTN, TUBB3, SEPTIN6, HSPA2,
RPS4X, INTS7, RFC1, INTS1, SYMPK, MB, SVIL, SPTBN2, PNO1, SEPTIN2, PATL1, SEPTIN7, TPM4, RPLP2, TPM1, RFC4, MSH2, SMC1A, LMNA, TUBGCP2, GTF3C3, ZNF185, NUP58, GCN1, RUVBL2,
NPM1, DMAP1, DSP, CAPRIN1, FLNA, PRDX6, GTF2I, KPNA2, NUP153, RBM39, PUM1, MYL6, FLG, FLNB, RPLP0, ACTG1, RUVBL1, TOP2B, MTA2, DDX52, NUMA1, CEP170, RPS8, RBM10, SF1,
DNM1L, CDKN2AIP, G3BP1, ZMYND8, EPPK1, ARFGAP3, SMARCC2, CHD4, HNRNPH2, NAT10, SMARCA4, SPTBN1, MATR3, SCYL2, NFATC2IP, JUP, NUCLEOLIN, ACTBL2, API5, TUBB6, RRP12, TRIM28, PCBP2, RFX5, TSPYL2,
TPM3, HELLS, KIF22, SYDE1, RFC5, AHNAK, ACTB, CNOT3, KCTD5, DCD, KPNB1, PRKDC, AP3S1, MYO5A, PPP1CC, RPL15, TOP1, MYH10, RFC3, SAP30BP, ACTC1, MYO1C, MYO1B, CLASP2, MYL3,
ALDH16A1, SCAF8, DDX3Y, ARHGEF1, CNOT10, CSTA, MED25, KIF11, HSPB1, CDK11A, DDX46, CNOT1, KIF14, DNM2, KIF2C, HNRNPK, SLC19A3, NUP133, RPLP1, UBA5, DOCK3, NCKAP5, DIDO1, PRPF40A, MYL12A,
PDCD10, HNRNPU, USP10, HRNR, GRB10, HSPA1B, PPP1R12A, ACTN4, LAD1, KIF23, HROB, ARHGEF2, GOLGA1, ACTR3, ACTN3, PAWR, NOLC1, EIF4G1, CNOT9, TUBB4B, DDX3X, PMS2, FLII, TUBA3E, RPL7,
GTSE1, PAXIP1, AMHR2, LRRC40, RBBP7, HLTF, TRIP13, TUFT1, PSME3, CSNK2A2
